# protein localization to lysosome

Organism: Canis lupus familiaris
Source: Gene Ontology annotations
Aspect: biological process
Evidence codes: IBA biological aspect of ancestor; IEA electronic annotation

A process in which a protein is transported to, or maintained in, a location within a lysosome.

Genes annotated directly (2):
- LMBRD1 (LMBR1 domain containing 1): involved in, IBA; IEA
- KICS2 (KICSTOR subunit 2): involved in, IBA; IEA

Genes annotated directly: involved in, IEA (8):
ATP13A2, GLMP, KPTN, RRAGA, RRAGC, RTN4, SH3BP4, SZT2

Further genes annotated to more specific terms (23):
AP3D1, AP4M1, CACNG2, CACNG3, CACNG4, CACNG5, CACNG7, CACNG8, CLU, GGA3, GNPTAB, HGS, LAMP2, M6PR, NEDD4, PXK, SCARB2, SNX16, SORL1, VPS4A, VPS53, VPS54, ZFYVE16

Identifier: GO:0061462
Parent terms: is a protein localization to vacuole
Child terms with annotated genes: protein targeting to lysosome (16); neurotransmitter receptor transport, postsynaptic endosome to lysosome (7)
